cranium bone primordium
Mus musculus, Alliance of Genome Resources curated wild-type expression

Identifier: EMAPA:36062
Parent terms: part of craniocervical region
Child terms with annotated genes: frontal bone primordium (73); inter-parietal bone primordium (21); parietal bone primordium (20); ethmoid bone primordium (11); facial bone primordium (592); turbinate bone primordium (494)
Aspect: anatomical structure
Further genes annotated only to more specific terms: 1059

Genes expressed here (11):
- Ankrd11 (ankyrin repeat domain 11): (TS22, immunohistochemistry) PMID:33996804
- Efemp1 (epidermal growth factor-containing fibulin-like extracellular matrix protein 1): (TS22, RNA in situ) PMID:12915309
- Fam20c (FAM20C, golgi associated secretory pathway kinase): (TS22, immunohistochemistry) PMID:20644212
- Mdk (midkine): (TS22, immunohistochemistry) PMID:7867507
- Pcsk5 (proprotein convertase subtilisin/kexin type 5): (TS20, RNA in situ) PMID:8698813
- Peg3 (paternally expressed 3): (TS20, RNA in situ) PMID:8563758
- Penk (preproenkephalin): (TS23, RNA in situ) PMID:29122676
- Prkd3 (protein kinase D3): (TS21, immunohistochemistry) PMID:18439271
- Ptn (pleiotrophin): (TS22, immunohistochemistry) PMID:7867507
- Tfap2b (transcription factor AP-2 beta): (TS23, RNA in situ) PMID:29122676
- Tspan8 (tetraspanin 8): (TS22, RNA in situ) PMID:15556938
